# Periodic Fever Syndrome

Organism: Homo sapiens
Source: Enrichr library DisGeNET
Set type: genes associated with a disease
Resource: https://www.disgenet.org

Genes (31):
- LYZ (lysozyme)
- B2M (beta-2-microglobulin)
- PSMB8 (proteasome 20S subunit beta 8)
- NLRP12 (NLR family pyrin domain containing 12)
- APOC3 (apolipoprotein C3)
- MEFV (MEFV innate immunity regulator, pyrin)
- TNFAIP3 (TNF alpha induced protein 3)
- FGA (fibrinogen alpha chain)
- APOA2 (apolipoprotein A2)
- APOA1 (apolipoprotein A1)
- LPIN2 (lipin 2)
- HTR1A (5-hydroxytryptamine receptor 1A)
- TNFRSF1A (TNF receptor superfamily member 1A)
- CST3 (cystatin C)
- MVK (mevalonate kinase)
- TNF (tumor necrosis factor)
- IL31RA (interleukin 31 receptor A)
- IL1RN (interleukin 1 receptor antagonist)
- NLRP3 (NLR family pyrin domain containing 3)
- IL36RN (interleukin 36 receptor antagonist)
- ELANE (elastase, neutrophil expressed)
- PSTPIP1 (proline-serine-threonine phosphatase interacting protein 1)
- TTR (transthyretin)
- GSN (gelsolin)
- OSMR (oncostatin M receptor)
- NLRC4 (NLR family CARD domain containing 4)
- OTULIN (OTU deubiquitinase with linear linkage specificity)
- APOC2 (apolipoprotein C2)
- NOD2 (nucleotide binding oligomerization domain containing 2)
- APP (amyloid beta precursor protein)
- TRNT1 (tRNA nucleotidyl transferase 1)
